Organism: Sus scrofa
Source: Gene Ontology annotations
Aspect: molecular function
Evidence codes: IBA biological aspect of ancestor; IEA electronic annotation

Genes annotated directly (1):
- TYW5 (tRNA-yW synthesizing protein 5): enables, IEA; IBA

GO term: tRNA(Phe) (7-(3-amino-3-carboxypropyl)wyosine37-C2)-hydroxylase activity
Catalysis of the reaction: 2-oxoglutarate + O2 + 7-[(3S)-(3-amino-3-carboxypropyl)]-wyosine37 in tRNAPhe = succinate + carbon dioxide + 7-(2-hydroxy-3-amino-3-carboxypropyl)-wyosine37 in tRNAPhe.
Identifier: GO:0102524
Synonyms: tRNAPhe (7-(3-amino-3-carboxypropyl)wyosine37-C2)-hydroxylase activity
Parent terms: is a 2-oxoglutarate-dependent dioxygenase activity; is a catalytic activity, acting on a tRNA
